GO term: stalled ribosome sensor activity
Species: Saccharomyces cerevisiae S288C
Database: Gene Ontology annotations
Description: A molecule that recognizes stalled ribosomes and initiates a signaling response.
Identifier: GO:0170011
Parent terms: is a molecular sensor activity
Aspect: molecular function
Evidence codes: IBA biological aspect of ancestor; IDA direct assay

Genes annotated directly (4):
- DHH1 (DExD/H-box ATP-dependent RNA helicase DHH1): enables, IDA PMID:27641505
- DOM34 (ribosome dissociation factor DOM34): enables, IBA
- GCN1 (Gcn1p): enables, IDA (part of rescue of stalled cytosolic ribosome; part of GCN2-mediated signaling; directly positively regulates eukaryotic translation initiation factor 2alpha kinase activity) PMID:33338396
- HEL2 (E3 ubiquitin-protein ligase HEL2): enables, IDA PMID:32615089; IDA (part of rescue of stalled cytosolic ribosome; occurs in cytosolic ribosome; directly positively regulates ubiquitin protein ligase activity) PMID:32615089; IDA (part of rescue of stalled cytosolic ribosome; occurs in cytosolic ribosome) PMID:33338396
